GO term: vacuolar transmembrane transport
Species: Dictyostelium discoideum
Database: Gene Ontology annotations
Description: The process in which a solute is transported from one side of the vacuolar membrane to the other.
Identifier: GO:0034486
Synonyms: vacuolar membrane transport
Parent terms: is a transmembrane transport
Child terms with annotated genes: amino acid transmembrane export from vacuole (3)
Aspect: biological process
Evidence codes: IBA biological aspect of ancestor

Genes annotated directly (1):
- ctns (hypothetical protein): involved in, IBA

Further genes annotated to more specific terms (3):
DDB_G0275297, DDB_G0276259, DDB_G0291107
